ZNF763 (zinc finger protein 763)
Homo sapiens, ChEA3, ARCHS4 co-expression library

Content: the 300 genes whose expression follows the factor's most closely across public RNA-seq samples

Co-expressed genes (300):
MTND4LP11, OR2E1P, MRM3P2, RPS29P24, ZSCAN12P1, GUCY1B2, MARK2P8, ZNF823, OR4A6P, ZNF419, ZSCAN31, FTLP12, DIP2C-AS1, DHRS7, ZFAND6, LGALS13, ZNF37BP, TRBV24OR9-2, FAM227A, MTND1P17, RPL5P27, SOX11, U2AF2, C1DP3, EIF4G1,
OR5BD1P, ZNF713, LRRC59, RPL17P46, TMEM105, ZNF708, HDLBP, HDGF, NACC1, ZBTB8B, TUBA1A, RAD23B, ZKSCAN3, GANAB, CCDC30, NOP9, DEFB122, ZNF382, GCN1, NFE2L1, TMEM67, CLK3, PAAF1, ZNF426, ACTG1P9,
IZUMO2, CLK4, CLUH, HNRNPL, OR4A44P, SZRD1, PRPF19, C5AR2, HCAR1, HMGB1P16, CHRNB1, SEC61A1, TRAF7, UPF1, NPFFR1, FAM168B, PCDHB14, MAP4K2, PRRC2A, VARS1, MLEC, LMNB2, IPO7, ZFP14, PES1,
CENPB, ARF3, MINK1, ZNF793, EIF3B, MLLT11, P4HB, TMSB15A, SND1, WSB1, ZSCAN12, HNRNPUL1, RRN3P1, FER1L5, TMEM266, KIR3DX1, TCF23, ZNF716, LINC02210, INTS1, SLC26A8, GTF2IRD2, YBX1, TRBV24-1, DNAJC18,
EEF2, FAM229B, THAP2, EIF5A, ABL1, CA5A, MRPS17P1, SLC4A2, CCDC38, SUPT6H, NOS2P3, PKD1L2, PTPA, ACTN4, FRG1HP, IRAK1, PKM, TRIM28, UBE2Q2P2, ARHGAP15, SANBR, ZNF598, DAZAP1, LARP1, SSBP2,
ZNF626, PPP5D1P, BLTP2, PRKCSH, ZC3H8, LHFPL5, SPATA6L, PCDHA9, IARS2P1, FZD3, DCC, ZNF292, CATSPERG, RAB1B, HNRNPAB, ZNF891, ZC3H7B, CFAP221, TMEM169, ZDHHC5, ATP1A1, LRRC37A5P, INPPL1, GUSBP2, MOGS,
OR10U1P, NELFB, ZNF674, CARM1, KPNB1, TAOK2, HTN1, CEP89, MEIOC, SMG5, PCDHGA8, DCDC1, MTFMT, EIF4H, CDC42BPB, GTF2IP7, MAZ, MYBBP1A, UBTF, TRIM73, TSLIG3C, PLEKHD1, ZDHHC15, ZSCAN16, PSMD3,
SNRNP35, HNRNPUL2-BSCL2, SLC39A7, ATXN7L3, GSTT4, KDM5C, SENP3, SNX29P2, INCENP, PDCD6IPP2, PDZD7, SERBP1, OR7D2, GSTA4, UQCRHL, USHBP1, EFCAB6, NOMO2, ATAD3A, RCC2, ZNF737, RILPL1, ZNF785, ICMT, CAPNS1,
STMND1, RRBP1, AP3D1, ZNF555, SCRIB, MGAT4B, RNFT2, ZNF442, SH2D6, CCDC90B, AP4S1, CRYZL1, AMN1, YKT6, USP5, EFHC1, HTRA4, INSL6, IPO5P1, SSRP1, FAM120A, SBF1, RPS6P20, MORN1, MFN2,
ZNF486, SLC7A1, MYO1C, VENTX, LRRC36, CNOT12, NANOS1, SF3A1, HYOU1, ZBTB8A, GTF3C1, CFAP92, KIF1C, PRR19, PCDHB2, ZNF606, ARHGDIA, MOGAT3, ARHGAP25, S100PBP, ZNF774, PINLYP, MYH9, PHACTR4, ARFGAP1,
ZNF568, KCNJ5, FAM221A, ZNF610, CATSPERB, CHRM5, FAM153CP, ZNF99, ZNF19, PPP1R14B, NUCB1, INGX, GNB1, PTGES3L, TOMM20, NME2, AKT1, LYRM9, BAG6, LRRC49, SMIM31, ADRB3, CRTAP, PEBP1P3, CHMP4B,
FOXL2NB, PHB2, ZNF665, ATAT1, EPPIN, NUGGC, MT1JP, ZNF396, GALR1, PCNX3, TMEM78, KIF6, YWHAG, DAND5, TTLL12, IFT88, APH1A, ZNF738, UBE2D1, CLTC, RBM22P2, NIBAN2, ANKRD52, CNR2, FKBP4
